Organism: Homo sapiens
Source: DisGeNET, curated associations
Class: Experimental Model of Disease

Associated genes (28):
- PARP1 (poly(ADP-ribose) polymerase 1): score 0.30; CTD; 1 papers
- ALDH1A1 (aldehyde dehydrogenase 1 family member A1): score 0.30; CTD; 1 papers
- ATP1A3 (ATPase Na+/K+ transporting subunit alpha 3): score 0.30; CTD; 1 papers
- DCTN1 (dynactin subunit 1): score 0.30; CTD; 1 papers
- DDC (dopa decarboxylase): score 0.30; CTD; 1 papers
- DRD2 (dopamine receptor D2): score 0.30; CTD; 3 papers
- GBA1 (glucosylceramidase beta 1): score 0.30; CTD; 1 papers
- GDNF (glial cell derived neurotrophic factor): score 0.30; CTD; 2 papers
- GSR (glutathione-disulfide reductase): score 0.30; CTD; 1 papers
- MAPT (microtubule associated protein tau): score 0.30; CTD; 2 papers
- NGF (nerve growth factor): score 0.30; CTD; 1 papers
- PRKN (parkin RBR E3 ubiquitin protein ligase): score 0.30; CTD; 8 papers
- PDYN (prodynorphin): score 0.30; CTD; 1 papers
- PNOC (prepronociceptin): score 0.30; CTD; 1 papers
- POLG (DNA polymerase gamma, catalytic subunit): score 0.30; CTD; 1 papers
- PRKCD (protein kinase C delta): score 0.30; CTD; 1 papers
- PRL (prolactin): score 0.30; CTD; 1 papers
- SLC18A2 (solute carrier family 18 member A2): score 0.30; CTD; 1 papers
- SNCA (synuclein alpha): score 0.30; CTD; 9 papers
- TH (tyrosine hydroxylase): score 0.30; CTD; 2 papers
- PRKRA (protein activator of interferon induced protein kinase EIF2AK2): score 0.30; CTD; 1 papers
- ALDH1A2 (aldehyde dehydrogenase 1 family member A2): score 0.30; CTD; 1 papers
- PARK7 (Parkinsonism associated deglycase): score 0.30; CTD; 2 papers
- ATP13A2 (ATPase cation transporting 13A2): score 0.30; CTD; 1 papers
- HTRA2 (HtrA serine peptidase 2): score 0.30; CTD; 1 papers
- SLC30A10 (solute carrier family 30 member 10): score 0.30; CTD; 1 papers
- PINK1 (PTEN induced kinase 1): score 0.30; CTD; 6 papers
- LRRK2 (leucine rich repeat kinase 2): score 0.30; CTD; 3 papers

Disease: Parkinsonism, Experimental
UMLS: C0752101
